Organism: Mus musculus
Source: miEAA, GO Annotations indirect mature

microRNAs (12):
mmu-miR-669m-5p, mmu-miR-125b-5p, mmu-miR-466k, mmu-miR-466l-5p, mmu-miR-466d-5p, mmu-miR-324-5p, mmu-miR-326-3p, mmu-miR-466m-5p, mmu-miR-466n-5p, mmu-miR-466j, mmu-miR-466i-5p, mmu-miR-466h-5p

microRNA set: ventral midline determination (GO:0007371)
